respiratory growth: decreased rate (glycerol)
Saccharomyces cerevisiae S288C, Saccharomyces Genome Database phenotype annotations

Parent terms: is a respiratory growth: decreased rate

Genes whose perturbation gives this phenotype (23):
- ATP6 (F1F0 ATP synthase subunit a): reduction of function, classical genetics, nonfermentable carbon source | elevated temperature (35°C), similar results obtained with atp6-L247R, and atp6-W136R, all corresponding to human NARP syndrome m PMID:21715656
- CCR4 (CCR4-NOT core exoribonuclease subunit CCR4): null, classical genetics PMID:12395202
- COB (cytochrome b): reduction of function, classical genetics, nonfermentable carbon source PMID:18498758; reduction of function, classical genetics, nonfermentable carbon source | elevated temperature (34°C) PMID:18498758
- COX9 (cytochrome c oxidase subunit VIIa): overexpression, classical genetics, nonfermentable carbon source PMID:21610197
- CTR9 (Ctr9p): null, classical genetics PMID:12395202
- CYC1 (cytochrome c isoform 1): reduction of function, classical genetics PMID:5859036
- FLX1 (flavin adenine dinucleotide transporter FLX1): null, classical genetics, nonfermentable carbon source PMID:29902190
- FMC1 (Fmc1p): null, classical genetics, nonfermentable carbon source | elevated temperature (35°C), intermediate respiratory growth phenotype PMID:21715656
- GUF1 (GTPase GUF1): null, classical genetics, glycerol carbon source (2%) | elevated temperature (40°C) PMID:18442968; null, classical genetics, glycerol carbon source (2%) | reduced temperature (15°C) PMID:18442968; null, classical genetics, limited glycerol carbon source (0.5%) | permissive temperatu PMID:18442968
- GVP36 (Gvp36p): null, classical genetics, nonfermentable carbon source, increased generation time; decreased budding index, and fraction of S, G2 and M phase cells PMID:18156177
- IRC8 (Irc8p): null, large-scale survey, N3 medium PMID:10407277
- MDJ1 (Mdj1p): conditional, classical genetics, elevated temperature (37°C) PMID:10567545
- OPI1 (transcriptional regulator OPI1): null, classical genetics PMID:23578934
- PAF1 (Paf1p): null, classical genetics PMID:12395202
- PET20 (Pet20p): null, classical genetics, nonfermentable carbon source | elevated temperature (37°C) PMID:16491469; null, classical genetics, nonfermentable carbon source | reduced temperature (15°C) PMID:16491469
- RPB9 (DNA-directed RNA polymerase II core subunit RPB9): null, classical genetics PMID:12395202
- RTF1 (RNA polymerase-associated protein): null, classical genetics PMID:12395202
- SED1 (Sed1p): null, classical genetics PMID:15351639
- SRB5 (Srb5p): null, classical genetics PMID:12395202
- TIM10 (protein transporter TIM10): reduction of function, classical genetics, nonfermentable carbon source, assembly of the Tim9p-Tim10p hexamer is reduced PMID:23036860
- TIM9 (protein transporter TIM9): reduction of function, classical genetics, nonfermentable carbon source, assembly of the Tim9p-Tim10p hexamer is reduced PMID:23036860
- TOM70 (protein channel TOM70): null, classical genetics, nonfermentable carbon source PMID:8132642; null, classical genetics, nonfermentable carbon source | permissive temperature (30°C) PMID:2177474
- tT(UAG)Q2 (tRNA-Thr): reduction of function, classical genetics, nonfermentable carbon source, growth rate is 5-10% of wild-type PMID:375006
